GO term: AMP catabolic process
Species: Gallus gallus
Database: Gene Ontology annotations
Description: The chemical reactions and pathways resulting in the breakdown of AMP, adenosine monophosphate.
Identifier: GO:0006196
Synonyms: AMP breakdown; AMP catabolism; AMP degradation
Parent terms: is a purine ribonucleotide catabolic process; is a purine ribonucleoside monophosphate catabolic process; is a AMP metabolic process
Aspect: biological process
Evidence codes: IBA biological aspect of ancestor; IEA electronic annotation

Genes annotated directly (1):
- NT5E (5'-nucleotidase ecto): involved in, IBA

Genes annotated directly: involved in, IEA (4):
XDH, NT5C1A, ADA, NT5C1B
